# apoptotic process involved in development

Organism: Homo sapiens
Source: Harmonizome dataset GO Biological Process Annotations
Set type: biological process
Association: gene-biological process associations from curated gene annotations
Measurement: association by literature curation

Any apoptotic process that is involved in anatomical structure development. (Gene Ontology, GO_1902742)

Genes (22):
NOTCH1, BAK1, HAND2, SLIT2, WNT7B, LEF1, SLIT3, SIX3, CCN1, NKX2-5, PPP2R1B, FGF4, LRP5, CRYAB, FZD5, SPI1, ROBO2, ZPR1, SCRIB, JAG2, BCL2L11, BAX

Link: http://amigo.geneontology.org/amigo/term/GO:1902742
